Breast_Martin09_46genes
Homo sapiens, GeneSigDB

Table S2. Top genes differently expressed by race/ethnicity in ER-positive tumors* * Gene list for microdissected tumor epithelium comparing African-American and European-American patients (= reference). Genes that were found to be differently expressed (P ó 0.01) in the tumor epithelium of ER-negative tumors are excluded.

Tissue: Breast
Study organism: Human
Platform: affy_U133A
Source paper: PMID 19225562, TableS21

Genes (46):
- AGTR1 (angiotensin II receptor type 1)
- CD59 (CD59 molecule (CD59 blood group))
- CDC42BPA (CDC42 binding protein kinase alpha)
- CDKN1C (cyclin dependent kinase inhibitor 1C)
- CHST15 (carbohydrate sulfotransferase 15)
- COLEC12 (collectin subfamily member 12)
- CXCL10 (C-X-C motif chemokine ligand 10)
- CXCL11 (C-X-C motif chemokine ligand 11)
- DIO1 (iodothyronine deiodinase 1)
- EFEMP1 (EGF-like fibulin extracellular matrix protein 1)
- EFHC1 (EF-hand domain containing 1)
- FHL1 (four and a half LIM domains 1)
- FZD7 (frizzled class receptor 7)
- GSN (gelsolin)
- HLA-DPA1 (major histocompatibility complex, class II, DP alpha 1)
- IFI27 (interferon alpha inducible protein 27)
- IFIH1 (interferon induced with helicase C domain 1)
- IFIT1 (interferon induced protein with tetratricopeptide repeats 1)
- IGHGP (immunoglobulin heavy constant gamma P (non-functional))
- IGKV1-13 (immunoglobulin kappa variable 1-13)
- IGKV3-20 (immunoglobulin kappa variable 3-20)
- IGLL5 (immunoglobulin lambda like polypeptide 5)
- ISG15 (ISG15 ubiquitin like modifier)
- JCHAIN (joining chain of multimeric IgA and IgM)
- KCNMA1 (potassium calcium-activated channel subfamily M alpha 1)
- KRT15 (keratin 15)
- LEF1 (lymphoid enhancer binding factor 1)
- LEPR (leptin receptor)
- NR4A2 (nuclear receptor subfamily 4 group A member 2)
- OAS1 (2'-5'-oligoadenylate synthetase 1)
- OAS3 (2'-5'-oligoadenylate synthetase 3)
- OASL (2'-5'-oligoadenylate synthetase like)
- PDZK1 (PDZ domain containing 1)
- PHACTR2 (phosphatase and actin regulator 2)
- RNASE4 (ribonuclease A family member 4)
- RSAD2 (radical S-adenosyl methionine domain containing 2)
- RTP4 (receptor transporter protein 4)
- SERPINA6 (serpin family A member 6)
- SERPINI1 (serpin family I member 1)
- SLCO3A1 (solute carrier organic anion transporter family member 3A1)
- STAT1 (signal transducer and activator of transcription 1)
- STOM (stomatin)
- THBD (thrombomodulin)
- TNFSF10 (TNF superfamily member 10)
- TUBA1A (tubulin alpha 1a)
- ZIM2 (zinc finger imprinted 2)
